microRNA set: IGLV3-10
Species: Homo sapiens
Database: miEAA, miRTarBase mature

microRNAs (1):
- hsa-miR-335-5p
